Organism: Mus musculus
Source: miEAA, GO Annotations indirect mature

microRNAs (4):
- mmu-miR-185-5p
- mmu-miR-3473a
- mmu-miR-741-3p
- mmu-miR-882

microRNA set: regulation of endodermal cell fate specification (GO:0042663)
